L-aspartate transmembrane transporter activity
Candida albicans SC5314, Gene Ontology annotations

Enables the transfer of L-aspartate from one side of a membrane to the other. L-aspartate is the anion derived from aspartic acid.

Identifier: GO:0015183
Parent terms: is a acidic amino acid transmembrane transporter activity; is a L-amino acid transmembrane transporter activity; is a C4-dicarboxylate transmembrane transporter activity
Aspect: molecular function
Evidence codes: IBA biological aspect of ancestor

Genes annotated directly (2):
- AGC1 (amino acid transporter): enables, IBA
- CAALFM_CR05480WA (mitochondrial 2-oxodicarboxylate carrier): enables, IBA
